Dysphonia
Homo sapiens, Harmonizome dataset CTD Gene-Disease Associations

An impairment in the ability to produce voice sounds. (Human Phenotype Ontology, HP_0001618)

Link: http://ctdbase.org/detail.go?type=disease&acc=MESH:D055154
Set type: disease
Association: gene-disease associations by manual literature curation
Measurement: association by literature curation

Genes (19):
- SLC22A2 (solute carrier family 22 member 2)
- CYP3A4 (cytochrome P450 family 3 subfamily A member 4)
- CCL2 (C-C motif chemokine ligand 2)
- CXCL8 (C-X-C motif chemokine ligand 8)
- ABCB1 (ATP binding cassette subfamily B member 1)
- VEGFA (vascular endothelial growth factor A)
- EPX (eosinophil peroxidase)
- NR3C2 (nuclear receptor subfamily 3 group C member 2)
- BCL2 (BCL2 apoptosis regulator)
- ABCG2 (ATP binding cassette subfamily G member 2 (JR blood group))
- CCNE1 (cyclin E1)
- CCNA2 (cyclin A2)
- PLA2G4A (phospholipase A2 group IVA)
- TNF (tumor necrosis factor)
- HTR2A (5-hydroxytryptamine receptor 2A)
- PLA1A (phospholipase A1 member A)
- CYP3A5 (cytochrome P450 family 3 subfamily A member 5)
- HMGCS1 (3-hydroxy-3-methylglutaryl-CoA synthase 1)
- CCL4 (C-C motif chemokine ligand 4)
